Gene list: Breast cancer [female]
Species: Homo sapiens
Database: Enrichr library PheWeb 2019
Set type: genes mapped to variants associated with a trait
Resource: http://pheweb.sph.umich.edu/

Genes (21):
- ADRA1B (adrenoceptor alpha 1B)
- ARR3 (arrestin 3)
- C3 (complement C3)
- CCND1 (cyclin D1)
- DMD (dystrophin)
- FGFR2 (fibroblast growth factor receptor 2)
- GPD2 (glycerol-3-phosphate dehydrogenase 2)
- GRHL1 (grainyhead like transcription factor 1)
- GRM7 (glutamate metabotropic receptor 7)
- GSK3B (glycogen synthase kinase 3 beta)
- MYEOV (myeloma overexpressed)
- NAT2 (N-acetyltransferase 2)
- NRXN1 (neurexin 1)
- P2RY4 (pyrimidinergic receptor P2Y4)
- PID1 (phosphotyrosine interaction domain containing 1)
- PKNOX2 (PBX/knotted 1 homeobox 2)
- SMOX (spermine oxidase)
- SORBS1 (sorbin and SH3 domain containing 1)
- SOSTDC1 (sclerostin domain containing 1)
- TERT (telomerase reverse transcriptase)
- TOX3 (TOX high mobility group box family member 3)
